# larval abdominal ventral multidendritic neuron v'td2

Organism: Drosophila melanogaster
Source: Alliance of Genome Resources curated wild-type expression

Tracheal associated multidendritic neuron of the ventral' cluster of segments A1-7 (Qian et al., 2018). In A1-6 it is located dorsal to v'td1, in A7 it is the only type of ventral tracheal dendrite neuron (Qian et al., 2018). Like other neurons of this cluster, it follows the SNa branch of the segmental nerve (Williams and Shepherd, 1999). After entering the ventral nerve cord, it projects anteriorly, with neurons of more anterior segments (A1-A3) reaching the subesophageal zone and more posterior neurons terminating in the vicinity of the metathoracic neuromere (Qian et al., 2018). It expresses gustatory receptors, indicating that it may be chemosensory (Qian et al., 2018).

Genes expressed here (1):
- Gr28b (Gustatory receptor 28b): (third instar larval stage, in situ reporter) PMID:29367405

Further genes annotated to more specific terms (5):
- Gr28a (Gustatory receptor 28a)
- Gr33a (Gustatory receptor 33a)
- Gr89a (Gustatory receptor 89a)
- Ir56a (Ionotropic receptor 56a)
- pdm3 (pou domain motif 3)

Identifier: FBbt:00002581
Synonyms: larval abdominal ventral multidendritic neuron vtd2
Parent terms: is a larval abdominal ventral cluster group multidendritic neuron; is a larval tracheal innervating neuron; is a embryonic/larval gustatory receptor neuron
Child terms with annotated genes: abdominal 1 ventral multidendritic neuron v'td2 (3); abdominal 2 ventral multidendritic neuron v'td2 (3); abdominal 3 ventral multidendritic neuron v'td2 (2); abdominal 4 ventral multidendritic neuron v'td2 (2); abdominal 5 ventral multidendritic neuron v'td2 (2); abdominal 6 ventral multidendritic neuron v'td2 (2); abdominal 7 ventral multidendritic neuron v'td2 (1)
